SLC26A1
Homo sapiens, Harmonizome dataset Pathway Commons Protein-Protein Interactions

solute carrier family 26 (anion exchanger), member 1. This gene is a member of a family of sulfate/anion transporter genes. Family members are well conserved in their genomic (number and size of exons) and protein (aa length among species) structures, but have markedly different tissue expression patterns. This gene is primarily expressed in the liver, pancreas, and brain. Three splice variants that encode different isoforms have been identified. [provided by RefSeq, Jul 2008] (NCBI Entrez Gene Database, 10861)

Link: http://www.ncbi.nlm.nih.gov/gene/10861
Set type: interacting protein
Association: protein-protein associations from low-throughput or high-throughput protein-protein interaction data
Measurement: association by data aggregation

Genes (2):
- HNF4A (hepatocyte nuclear factor 4 alpha)
- UBC (ubiquitin C)
